# HNK-1 sulfotransferase activity

Organism: Homo sapiens
Source: Gene Ontology annotations
Aspect: molecular function
Evidence codes: TAS traceable author statement

Catalysis of the synthesis of the HKK-1 carbohydrate epitope; adds a sulfate group to a precursor, GlcA-beta-(1->3)-Gal-beta-(1->4)-GlcNAc-beta-(1->R), forming sulfo-3GlcA-beta-(1->3)-Gal-beta-(1->4)-GlcNAc-beta-(1->R).

Genes annotated directly (1):
- CHST10 (carbohydrate sulfotransferase 10): enables, TAS

Identifier: GO:0016232
Synonyms: HNK-1 sulphotransferase activity
Parent terms: is a sulfotransferase activity
